Organism: Homo sapiens
Source: Harmonizome dataset CTD Gene-Disease Associations
Set type: disease
Association: gene-disease associations by manual literature curation
Measurement: association by literature curation

Genes (219):
ABCB1, TNF, OPRM1, IL6, IL1B, PTGS1, CALCA, REN, FOS, NOS2, IL10, CCL2, SLC22A7, PTGS2, CASP3, MAPK1, HPGD, HTR3A, MAPK3, GSK3B, CXCL8, OPRK1, SELL, AGT, POMC,
TAC1, CXCL1, NGF, CAT, UGT2B7, UGT1A1, CYP3A4, CYP2C9, UGT1A10, IL4, UGT1A8, SLC22A2, NFKB1, CCND1, UGT1A6, SOD2, NFKBIA, UGT1A3, ICAM1, RELA, OPRD1, EDN1, MPO, ALB, SULT1A1,
BDNF, BAX, CX3CL1, KNG1, SLC22A9, UGT1A9, CCL3, NPY, CYP2D6, BCL2, TLR4, IFNG, SLC22A6, KCNH2, CES2, STAT3, UGT1A7, FAS, IL2, EPHX2, SLC22A11, CXCL10, TGFA, CDKN1B, SLC2A1,
MAPK14, EGFR, UGT2B17, CNR1, CASP9, PLAT, JUN, SLC22A8, TP53, HMOX1, EGR1, MMP9, IL1A, NGFR, PPARD, SPP1, TIMP1, BCL2L1, PRKCB, NOS1, DDIT3, PPARA, AKT1, CYP1A2, MMP2,
CDKN1A, CYP2E1, VEGFA, EDNRB, APP, APOE, ABCC1, CLU, FGF2, SLC22A1, CTNNB1, TGFB1, CHRNB2, MYC, IGF1, HSPA1A, SDC4, CHRNA4, PRL, ADRB2, SLCO2A1, CDK2, GUSB, PDYN, ASNS,
PARP1, CYCS, CRH, MMP1, CCN2, PCNA, GCLC, CREB1, GDF15, APOA1, GPX1, BAK1, NQO1, PPARG, CCL5, NCF1, SNCA, CRYAB, STAT6, CYP19A1, CEBPB, VIP, ITGA2, TRIB3, DUSP1,
GRIN2A, CAV1, SARS1, CHRNA3, FASN, FABP4, MMP3, TRH, PYGL, AKR1C3, GADD45A, AKR1C1, NR3C1, AVP, GFAP, S100A9, PDGFA, EGF, ABCC2, ASIC3, HDC, RB1, GAST, PLA2G4A, PRKCE,
CASP6, PENK, PLA2G2A, CYP1A1, TUBA1A, CYBB, CHRNA7, ADRA2A, DUSP6, SCD, HSPA8, SAT1, ANGPTL4, PHGDH, PKLR, CDC42, SLC23A2, ANXA1, LAMC1, SOD1, SLC2A4, VIM, ACO2, CPSF6, SELE,
CHRM3, CXCL2, HSF1, TGFB3, THRSP, BIRC5, ADRA2B, PLIN2, FOXO1, GSTM3, NKX2-1, CDK4, TH, B2M, HSPB1, MSMO1, GABRG2, BACE1, TIMP2

Set: Pain, Postoperative
Link: http://ctdbase.org/detail.go?type=disease&acc=MESH:D010149
